Organism: Sus scrofa
Source: Gene Ontology annotations
Aspect: biological process
Evidence codes: IEA electronic annotation

Genes annotated directly (1):
- TFAP2C (transcription factor AP-2 gamma): involved in, IEA

GO term: morula formation
The initial formation of a spherical embryonic mass of blastomeres formed before the blastula and resulting from cleavage of the fertilized ovum.
Identifier: GO:0140001
Parent terms: is a anatomical structure formation involved in morphogenesis
